# ZNF107 (zinc finger protein 107)

Organism: Homo sapiens
Source: ChEA3 tissue library, prostate
Content: genes co-expressed with the factor in samples of this tissue

Co-expressed genes (300):
ZNF138, ZNF92, ZNF678, THAP5, ZNF595, AHCTF1, ZNF148, DCP2, CCSAP, GTPBP10, ZNF714, MTX3, HLTF, DHX36, SUZ12, LARP4, FIGNL1, CFAP97, LRRC58, APPL1, PHTF2, NDUFA5, CNOT7, RP11-313J2.1, CENPU,
CUL5, MIER3, ZDHHC20, UHMK1, ZNF254, ZNF736, MATR3, AGGF1, PURB, TOPBP1, ZBTB41, DHFR, CEP70, PGGT1B, ZDHHC23, MFN1, AP1AR, ZNF100, RPAP3, SMC1A, HOOK1, NLGN1, CCNE2, SNX4, SCML2,
ZNF680, USP13, ZNF146, SMCHD1, GMPS, ELMOD2, EIF4B, ZNF887P, CBX5, ZNF682, MAK16, DNAJC22, DBF4, ZNF730, PANK3, NUFIP2, ERI2, SUV39H2, CCDC112, ZNF260, LMNB1, PPP3CA, CDK14, SLC25A40, CEP97,
HAUS6, KIF21A, NAP1L1, RMI1, PBK, SMAD5, CENPF, SP4, TBL1XR1, TRIM24, PAXIP1, NEMP1, CBX3, SAXO6, IFT74, NUF2, POLQ, BRCA2, POT1, CTDSPL2, GTF2H2C, DTWD2, LIN54, KIAA1586, UBXN2B,
YTHDC2, PHF2P2, NEK4, IFT56, RBAK, RPGRIP1L, NUP133, NEK2, TMPO, BLTP3B, GTF2A1, ZNF93, PRKAA1, ZNF800, MDC1, SCML1, FAM111B, USP24P1, CENPH, HSPD1, RSBN1L, ZNF443, PPAT, CAPRIN1, PDHX,
PUS7, NUDT21, UCHL5, ESCO2, DCLRE1A, SELENOI, UBE3A, FKTN, SLC30A9, ZFP62, AC004381.6, TOP2B, ALG10B, ACAP2, IPO8, ZNF41, RAD51AP1, ZBTB33, CCDC138, CPAP, NUP205, PACSIN1, ARHGAP19, RAD17, OR8A1,
FANCD2, DDX21, CPSF2, NDUFS1, XPO7, HEATR1, MBLAC2, ZGRF1, BAG4, TMEM168, SET, KNTC1, UBE3C, RHOT1, CACYBP, ELAPOR2, ZWILCH, IPO7, ATAD5, CNOT6, IREB2, JADE3, MRS2, HMMR, NSD1,
ZNF664, ANKIB1, C6orf120, RP11-1217F2.22, VASH2, KRR1, MLLT10P1, TIMELESS, DLAT, TTC21B, BRCA1, CLPX, CS, RMND5A, TFRC, LBR, SEPTIN3, FYTTD1, FRG1DP, HNRNPA1P16, DLD, DCUN1D1, CEP295, TOMM70, NLN,
CYP51A1, MED1, QSER1, TSNAX, ZNF729, KIAA1143, API5, NUCKS1, ZNF770, UBE2T, TPR, CCNT1, HBS1L, GXYLT1, SMU1, EHF, NVL, ZNF726, IFT88, CARNMT1, DNAJC13, RC3H2, KNL1, MPHOSPH9, FAM185A,
FRG1JP, ZC3HAV1, SSX2B, POGK, CCDC117, RBM12, RFC3, MOB4, ZNF510, CBLL1, MRPS30, BDP1, ATL3, DDX6, FAM199X, TSLIG3B, MRPL3, PMPCB, PAICS, STXBP5L, ARID2, EPHA3, POLA1, DHX9, DSCC1,
CKAP5, ZFYVE16, EXOC5, TASOR2, DDX12P, ZNF607, FXR1, ZNF367, KCTD20, LYRM7, GTF2E1, HNRNPA1, CSAG1, MTFR1, RABL3, RCN2, FRG1GP, TRIM59, BBS10, ZBTB24, ATP6V1A, FRG1BP, LEO1, SSX2IP, STYX,
RP11-365F18.6, KRIT1, ZNF676, SEC23IP, SSX2, LMLN, KLHL23, ONECUT2, TRMT10C, PIK3R4, ALG10, OPA1, ARPP19, VPS13A, XPO4, BRI3BP, RAD54B, ARHGEF26, ANKEF1, RSRC1, MCM10, MCCC1, GSR, FBXO45, NUSAP1
